cellular bud tip
Nakaseomyces glabratus CBS 138, Gene Ontology annotations

The end of a cellular bud distal to the site of attachment to the mother cell.

Identifier: GO:0005934
Parent terms: is a site of polarized growth; part of cellular bud
Aspect: cellular component
Evidence codes: IDA direct assay

Genes annotated directly (1):
- FKS2: located in, IDA PMID:40525410
